Organism: Rattus norvegicus
Source: Alliance of Genome Resources disease annotations
Evidence codes: IEA electronic annotation

Associated genes (1):
- Copb2 (coat protein complex I subunit beta 2): implicated via orthology, IEA based on COPB2 (Hsa)

Disease: primary autosomal recessive microcephaly 19
A primary autosomal recessive microcephaly that has material basis in homozygous or compound heterozygous mutation in the COPB2 gene on chromosome 3q23.
Identifier: DOID:0070281
Synonyms: MCPH19
Parent terms: is a autosomal recessive primary microcephaly
